Kinase: MAPK7 (mitogen-activated protein kinase 7)
Organism: Homo sapiens
Source: KEA3, PhosD.All library
Content: substrates predicted by PhosD

Predicted substrates (347):
ABL1 ABL2 ACVR1 ACVR1B AFDN AIP AIRE AKT1 AMFR APBA1 APC AR ARF1 ARF6 ASAP1 ATM ATR AURKA BARD1 BCAR1 BIN1 BIRC2 BIRC3 BMI1 BMPR2
BMX BRAF BRCA1 BRD4 BRD8 BRDT CABIN1 CACNB2 CAMK2A CAMK2B CAMKK1 CAMKK2 CAND1 CASK CBL CDC42 CDC42BPB CDC7 CDK1 CDK12 CDK15 CDK16 CDK2 CDK5 CDK6
CDK7 CDK8 CDK9 CHD3 CHEK1 CHEK2 CKAP5 CLTC CNKSR2 CNOT9 COP1 COPS2 CREBBP CRK CRKL CSK CSNK1A1 CSNK1D CSNK2A1 CTNNB1 CTNND1 CUL1 CUL2 CUL3 CUL5
DAAM1 DAPK1 DAXX DLG1 DLG2 DLG3 DLG4 DNMT3A DNMT3B DYRK1A DYRK1B E2F1 E2F3 E2F4 EEF2K EGFR EIF3A EIF5B ELK1 ELK3 ELK4 EP300 EPRS1 ERBB4 ESR1
ESR2 ESRRA ETS1 ETS2 FES FGFR1 FGFR4 FKBP4 FKBP5 FOXO3 FUS GARS1 GATA2 GATA3 GATA4 GATA6 GJA1 GJA3 GJA5 GJB1 GORASP2 GRB2 GRIP1 GRK2 GSK3A
GSK3B GTF2F1 HIPK2 HLTF HMGB1 HRAS HSF1 HSF4 HTRA2 HTT IFRD1 IKBKE IPO4 IRF1 IRF2 IRF3 IRF7 JUP KAT2B KDM1A KMT2A KMT2D KPNA2 KPNA3 LARP7
LCK LIMK1 LIN7A LIN7C LNX2 LRRK2 LRSAM1 LYN MAP2K2 MAP2K4 MAP2K5 MAP2K7 MAP3K1 MAP3K2 MAP3K3 MAP3K4 MAP3K7 MAPK1 MAPK12 MAPK14 MAPK3 MAPK7 MAPK8 MAPK8IP1 MAPK8IP2
MAPK9 MARCHF2 MDM4 MEF2A MEF2C MEF2D MKNK2 MKRN3 MLKL MNAT1 MTOR MYLK2 NASP NEK6 NHERF2 NOS1 NOXA1 NR0B2 NR1H2 NR1H3 NR1H4 NR1I2 NR1I3 NR2C1 NR2C2
NR2E3 NR2F1 NR2F6 NR3C1 NR3C2 NR4A1 NR4A2 NR4A3 NSD1 NSD2 NTRK1 P4HA1 PA2G4 PAK2 PARD6A PAX2 PAX3 PAX5 PAX6 PBK PDPK1 PDS5A PDS5B PHF14 PIAS4
PIK3C3 PIK3CA PIK3R1 PKMYT1 PLK1 PML PPARA PPARD PPARG PPP1R9B PPP2R1A PPP4R3B PRKAA1 PRKACA PRKACB PRKACG PRKCA PRKCB PRKCE PRKCG PRKCI PRKCQ PRKCZ PRKD1 PRKD2
PRKDC PRMT2 PSMC3IP PSMD2 PSMD6 PTPN13 RAC3 RAD18 RADIL RAF1 RALA RAP1A RAP1B RAP1GDS1 RAPGEF2 RAPGEF3 RAPGEF4 RAPGEF6 RARA RARB RARG RASA1 RBBP6 RCHY1 RET
RFX6 RHEB RHOA RHOQ RICTOR RIPK1 RIPK3 RMND5B RNF2 RNF8 RPA2 RPS6KA6 RPS6KB1 RPS6KC1 RPTOR RRAD RXRA SARS1 SBK1 SGK1 SGSM3 SIK1 SMARCA2 SMARCA4 SMARCC1
SMARCD3 SORBS3 SPI1 SPIB SPTAN1 SQSTM1 SRC SRF STAG1 STAG2 STIP1 STK11 STK36 STUB1 SYVN1 TANC1 TBP TFCP2 THRA THRB TICAM1 TJP1 TNIK TOPORS TP63
TP73 TRAF2 TRAF6 TRIM24 TRIM28 TRIM32 TRIM33 TRIM46 TRIM55 TRIP10 TRIP12 TSC2 TTC3 UHRF1 USP49 VDR VRK2 WAPL WNK1 WNK4 XIAP ZNF423
